Organism: Drosophila melanogaster
Source: Gene Ontology annotations
Aspect: biological process
Evidence codes: IBA biological aspect of ancestor; IMP mutant phenotype; ISS sequence or structural similarity

Genes annotated directly (8):
- Acat1 (Acetyl-CoA acetyltransferase 1): involved in, ISS
- Bcat (Branched chain amino acid transaminase): involved in, IMP PMID:33889813; IMP PMID:39838082; IBA
- BckdhA (Branched chain keto acid dehydrogenase E1 subunit alpha): involved in, IMP PMID:39838082
- BckdhB (Branched chain keto acid dehydrogenase E1 subunit beta): involved in, IMP PMID:39838082
- CG3902 (uncharacterized protein): involved in, ISS
- Dbct (Dihydrolipoamide branched chain transacylase E2): involved in, IMP PMID:32680850; IMP PMID:39838082
- Dld: involved in, IMP PMID:39838082
- scu (scully): involved in, ISS

GO term: L-isoleucine catabolic process
The chemical reactions and pathways resulting in the breakdown of L-isoleucine.
Identifier: GO:0006550
Synonyms: isoleucine breakdown; isoleucine catabolism; isoleucine degradation
Parent terms: is a branched-chain amino acid catabolic process; is a proteinogenic amino acid catabolic process
